# CCA1 (AT2G46830)

Organism: Arabidopsis thaliana
Source: AGRIS AtRegNet

Confirmed direct targets, repressed (1):
ELF4

Confirmed direct targets, repressed, PMID 11486091 (1):
- TOC1 (CCT motif -containing response regulator protein)

Confirmed direct targets, repressed, PMID 26941090 (1):
PRR5
